Pathway: etodolac pharmacodynamics pathway
Species: Homo sapiens
Database: Rat Genome Database Pathway Ontology annotations
Description: The pathway of etodolac-target interaction and of the biochemical or physiological responses to drug. The drug is a cyclooxygenase (COX) inhibitor with a preference for COX-2 enzyme. Genetic variations can cause differences in the response of the organism to the drug.
Identifier: PW:0002042
Parent terms: is a etodolac drug pathway
Evidence codes: EXP inferred from experiment

Genes annotated directly: EXP from SMPDB (29):
AKR1C3 ALOX12 ALOX12B ALOX15 ALOX15B ALOX5 CBR1 CYP2B6 CYP2C8 CYP2E1 CYP2J2 CYP2U1 CYP4A11 CYP4F2 CYP4F3 CYP4F8 EPHX2 GGT1 GPX1 LTA4H LTC4S PLA2G4B PRXL2B PTGDS PTGES
PTGIS PTGS1 PTGS2 TBXAS1
